Organism: Rattus norvegicus
Source: Rat Genome Database disease ontology annotations
Evidence codes: ISO sequence orthology

Genes annotated directly (3):
- Hbg1 (hemoglobin subunit gamma 1): ISO from OMIM; ISO from ClinVar PMID:25741868
- Hbb-bs (hemoglobin, beta adult s chain): ISO from ClinVar PMID:16434382
- Hbb-b1 (hemoglobin, beta adult major chain): ISO from OMIM; ISO from ClinVar PMID:10846826

Further genes annotated to more specific terms (1):
- Bcl11a (BCL11 transcription factor A)

Disease: delta beta-thalassemia
A beta thalassemia that is characterized by decreased or absent synthesis of both the delta- and beta-globin chains, which leads to a compensatory increase in fetal gamma-chain synthesis. This disorder results in a microcytic anemia that is clinically mild.
Identifier: DOID:0080773
Synonyms: delta/beta thalessemia; DELTA-PLUS-THALASSEMIA
Parent terms: is a autosomal dominant disease; is a beta thalassemia; is a Delta-Thalassemia
Child terms with annotated genes: INTELLECTUAL DEVELOPMENTAL DISORDER WITH PERSISTENCE OF FETAL HEMOGLOBIN (1)
